# mesenchymal cell

Organism: Rattus norvegicus
Source: TISSUES (Jensen lab), knowledge channel; confidence from 1 to 5
Aspect: BrendaTissueOBO

An undifferentiated cell found in mesenchyme and capable of differentiating into various specialized connective tissues.

Genes annotated directly (1):
- Alcam (activated leukocyte cell adhesion molecule): confidence 4, UniProtKB-RC

Identifier: BTO:0002625
Parent terms: part of mesenchyme
